Organism: Homo sapiens
Source: DisGeNET, all sources
Class: Neoplastic Process

Score below 0.1, mostly text-mined (15):
BRAF, NRAS, CDKN2A, MYC, CXCL8, KIR2DL3, MC1R, MDM2, MMP2, MMP13, MTAP, NOTCH4, TYR, ZNF668, H3P10

Disease: Nodular melanoma
UMLS: C0334424
